Organism: Homo sapiens
Source: KEA3, BioGRID 2021 library
Content: binding partners from BioGRID

Interacting proteins (32):
LNX1, KRTAP9-2, ERBB2, SRC, TNIP1, APOE, KRTAP10-7, PIK3R1, IKBKG, KRTAP10-9, HSP90AA1, GRB2, CTDSP2, IPPK, KRT40, KRTAP10-8, CDC50B, HDLBP, KRTAP10-3, VWC2L, AXL, KRTAP4-2, MDFI, MGAT5B, COPS5,
A2M, GAS6, CTDSP1, KRTAP5-9, CHRNB3, LPAR1, KLK4

Kinase: TYRO3 (TYRO3 protein tyrosine kinase)
